Organism: Candida albicans SC5314
Source: Gene Ontology annotations
Aspect: molecular function
Evidence codes: IBA biological aspect of ancestor

Genes annotated directly (1):
- CAALFM_C406090CA (uncharacterized protein): enables, IBA

GO term: RNA polymerase I general transcription initiation factor binding
Binding to an RNA polymerase I transcription factor, a protein required to initiate or regulate transcription by RNA polymerase I.
Identifier: GO:0001179
Parent terms: is a general transcription initiation factor binding
